GO term: thrombopoietin receptor activity
Species: Homo sapiens
Database: Gene Ontology annotations
Description: Combining with the glycoprotein thrombopoietin and transmitting the signal from one side of the membrane to the other to initiate a change in cell activity.
Identifier: GO:0038164
Parent terms: is a cytokine receptor activity
Aspect: molecular function
Evidence codes: IBA biological aspect of ancestor; IDA direct assay; IMP mutant phenotype

Genes annotated directly (1):
- MPL (MPL proto-oncogene, thrombopoietin receptor): enables, IMP PMID:25538044; IBA

Complexes and other annotated entities (1):
- Thrombopoietin receptor-ligand complex: enables, IDA PMID:37633268
